# developmental and epileptic encephalopathy 81

Organism: Caenorhabditis elegans
Source: Alliance of Genome Resources disease annotations
Evidence codes: IEA electronic annotation

A developmental and epileptic encephalopathy characterized by onset in the first days or months of life of severe refractory seizures, little developmental progress, cerebral atrophy, impaired myelination, thin corpus callosum, and progressive leukoencephalopathy that has material basis in homozygous or compound heterozygous mutation in the DMXL2 gene on chromosome 15q21.2.

Associated genes (1):
- rbc-1 (RAVE complex protein Rav1 C-terminal domain-containing protein): implicated via orthology, IEA based on DMXL2 (Hsa)

Identifier: DOID:0112217
Synonyms: DEE81; early infantile epileptic encephalopathy 81; EIEE81
Parent terms: is a early infantile epileptic encephalopathy; is a autosomal recessive disease; is a developmental and epileptic encephalopathy
